# Dystonia Disorders

Organism: Homo sapiens
Source: DisGeNET, all sources
Class: Disease or Syndrome

Score 0.3 or more (7):
TOR1A, GNAL, PRKRA, KMT2B, THAP1, GLRA1, ALDH5A1

Score 0.1 to 0.3 (11):
ATCAY, ATP2B4, PENK, ATP1A3, GCH1, LRP2, TH, SGCE, TUBB4A, MCF2L, PANK2

Score below 0.1, mostly text-mined (149):
DST, TAF1, CACNA1A, MT-ND6, PLA2G6, HPCA, ATXN3, PRKN, TIMM8A, DRD2, ATXN1, ANO3, BDNF, LY6E, ATXN2, SLC30A10, NIF3L1, ARX, ADAR, ADCY5, ANPEP, COL6A3, HSPA8, SLC2A1, SLC6A3,
TRAF3, ATP13A2, CIZ1, TOR1AIP1, LRRC7, PRRT2, DPEP1, DYT7, GCDH, ATXN7, SCN8A, NELFE, DNAJC12, ALS2, FA2H, ACTB, ATM, TPP1, DRD1, GRM5, HLA-DQB1, MECP2, POLG, TBP, SUCLA2,
ABCB6, BCAP31, PDE10A, WDR45, ARSG, SLC39A14, TOR1B, COQ8A, PINK1, SERAC1, COX20, LRRK2, TOR1AIP2, POTEF, ACY1, APOE, ATP7B, CACNA1B, CASP3, CRH, DBH, DBT, DNTT, DRD5, ECHS1,
EEF1A2, EMD, GABRA1, GABRB3, GABRG2, GAD1, GDF10, GLB1, GPI, GSN, HCFC1, HLA-B, HPD, HSPA4, HSPA5, KCND3, KCNJ6, MT-CO2, MT-ND1, MT-ND3, NDUFA9, OPRM1, PDE2A, PDHA1, PSEN1,
RBBP6, SCP2, SLC6A8, SLC18A2, SLC20A2, TFDP1, NKX2-1, HSP90B2P, ZNF142, RGS9, SQSTM1, ZFYVE9, POLR1C, SCO2, TUBB3, ARFGEF2, SETX, CAMTA2, SMUG1, FBXO7, PNKD, HIBCH, PANK1, APTX, ATAD3A,
VAC14, ZNF415, ZC4H2, SAR1A, TBC1D24, SLC12A5, KLHL14, KCNT1, SLC39A8, SCNM1, KCTD17, DCAF17, NUBPL, SLC19A3, C19orf12, GCNA, CYP2U1, NMS, NDUFAF6, TSEN54, DYT15, COA6, DYT17, DYT23

UMLS: C0393593
